Positive Regulation of Leukocyte Chemotaxis (GO:0002690)
Homo sapiens, Enrichr library GO Biological Process 2026

Set type: genes annotated to a Gene Ontology biological process
Resource: http://www.geneontology.org/

Genes (57):
- ADAM17 (ADAM metallopeptidase domain 17)
- AIF1 (allograft inflammatory factor 1)
- AKIRIN1 (akirin 1)
- ANO6 (anoctamin 6)
- APP (amyloid beta precursor protein)
- C1QBP (complement C1q binding protein)
- CALR (calreticulin)
- CCL1 (C-C motif chemokine ligand 1)
- CCL2 (C-C motif chemokine ligand 2)
- CCL5 (C-C motif chemokine ligand 5)
- CCR1 (C-C motif chemokine receptor 1)
- CCR2 (C-C motif chemokine receptor 2)
- CCR6 (C-C motif chemokine receptor 6)
- CCR7 (C-C motif chemokine receptor 7)
- CMKLR1 (chemerin chemokine-like receptor 1)
- CREB3 (cAMP responsive element binding protein 3)
- CSF1 (colony stimulating factor 1)
- CSF1R (colony stimulating factor 1 receptor)
- CXCL10 (C-X-C motif chemokine ligand 10)
- CXCL12 (C-X-C motif chemokine ligand 12)
- CXCL17 (C-X-C motif chemokine ligand 17)
- DEFB124 (defensin beta 124)
- DEFB131A (defensin beta 131A)
- EDN2 (endothelin 2)
- EDN3 (endothelin 3)
- F2RL1 (F2R like trypsin receptor 1)
- F7 (coagulation factor VII)
- FPR2 (formyl peptide receptor 2)
- GAS6 (growth arrest specific 6)
- HMGB1 (high mobility group box 1)
- IL12A (interleukin 12A)
- IL34 (interleukin 34)
- IL6 (interleukin 6)
- IL6R (interleukin 6 receptor)
- LGALS9 (galectin 9)
- LGMN (legumain)
- MAPK1 (mitogen-activated protein kinase 1)
- MAPK3 (mitogen-activated protein kinase 3)
- MDK (midkine)
- MOSPD2 (motile sperm domain containing 2)
- MSTN (myostatin)
- NEDD9 (neural precursor cell expressed, developmentally down-regulated 9)
- PGF (placental growth factor)
- PLA2G7 (phospholipase A2 group VII)
- PTK2 (protein tyrosine kinase 2)
- PTN (pleiotrophin)
- RARRES2 (retinoic acid receptor responder 2)
- S100A14 (S100 calcium binding protein A14)
- S100A7 (S100 calcium binding protein A7)
- SERPINE1 (serpin family E member 1)
- THBS1 (thrombospondin 1)
- VEGFA (vascular endothelial growth factor A)
- VEGFB (vascular endothelial growth factor B)
- VEGFC (vascular endothelial growth factor C)
- VEGFD (vascular endothelial growth factor D)
- XCL1 (X-C motif chemokine ligand 1)
- ZNF580 (zinc finger protein 580)
